# protein localization to bicellular tight junction (GO:1902396)

Organism: Homo sapiens
Source: miEAA, GO Annotations indirect mature

microRNAs (158):
hsa-miR-522-3p, hsa-miR-99b-5p, hsa-miR-363-3p, hsa-miR-4776-3p, hsa-miR-523-5p, hsa-miR-197-3p, hsa-miR-7703, hsa-miR-5700, hsa-miR-1-3p, hsa-miR-222-3p, hsa-miR-5006-5p, hsa-miR-8485, hsa-miR-6735-5p, hsa-miR-4696, hsa-miR-4297, hsa-miR-3972, hsa-miR-34a-5p, hsa-miR-105-5p, hsa-miR-1202, hsa-miR-4632-5p, hsa-miR-5582-3p, hsa-miR-548j-3p, hsa-miR-548aq-3p, hsa-miR-92a-3p, hsa-miR-6807-5p,
hsa-miR-103a-3p, hsa-miR-877-3p, hsa-miR-518f-5p, hsa-miR-320a-3p, hsa-miR-125b-5p, hsa-miR-4763-3p, hsa-miR-335-5p, hsa-miR-6134, hsa-miR-6516-5p, hsa-miR-7843-5p, hsa-miR-4469, hsa-miR-548bb-3p, hsa-miR-128-3p, hsa-miR-548x-3p, hsa-miR-101-3p, hsa-miR-1226-3p, hsa-miR-6507-5p, hsa-miR-4801, hsa-miR-10b-5p, hsa-miR-615-3p, hsa-miR-326, hsa-miR-221-3p, hsa-miR-6877-3p, hsa-miR-6879-5p, hsa-miR-1207-5p,
hsa-miR-4325, hsa-miR-5581-5p, hsa-let-7b-5p, hsa-miR-124-3p, hsa-miR-3925-5p, hsa-miR-4755-3p, hsa-miR-518e-5p, hsa-miR-548c-3p, hsa-miR-544a, hsa-miR-548aj-3p, hsa-miR-152-5p, hsa-miR-597-3p, hsa-miR-589-3p, hsa-miR-383-3p, hsa-miR-4688, hsa-miR-802, hsa-miR-769-3p, hsa-miR-149-5p, hsa-miR-367-3p, hsa-miR-3650, hsa-miR-7854-3p, hsa-miR-377-3p, hsa-miR-1180-3p, hsa-miR-877-5p, hsa-miR-145-5p,
hsa-miR-27b-3p, hsa-miR-4316, hsa-miR-3123, hsa-miR-6499-3p, hsa-miR-548am-3p, hsa-miR-212-5p, hsa-miR-1227-3p, hsa-miR-3194-5p, hsa-miR-212-3p, hsa-miR-182-3p, hsa-miR-4512, hsa-miR-451b, hsa-miR-379-3p, hsa-miR-4772-3p, hsa-miR-361-5p, hsa-miR-485-5p, hsa-miR-519c-5p, hsa-miR-6836-5p, hsa-miR-224-3p, hsa-miR-17-5p, hsa-miR-194-5p, hsa-miR-331-3p, hsa-miR-526a-5p, hsa-miR-520c-5p, hsa-miR-6884-5p,
hsa-miR-4708-3p, hsa-miR-1307-3p, hsa-miR-32-5p, hsa-miR-155-5p, hsa-miR-10a-5p, hsa-miR-1237-3p, hsa-miR-539-5p, hsa-miR-342-3p, hsa-miR-6819-3p, hsa-miR-935, hsa-miR-548ae-3p, hsa-miR-92b-3p, hsa-miR-211-5p, hsa-miR-519a-5p, hsa-miR-6849-3p, hsa-miR-3613-5p, hsa-miR-4799-5p, hsa-miR-25-3p, hsa-miR-6867-5p, hsa-miR-4436b-3p, hsa-miR-4432, hsa-miR-3975, hsa-miR-2467-5p, hsa-miR-1915-5p, hsa-miR-2276-3p,
hsa-miR-548h-3p, hsa-miR-519b-5p, hsa-miR-3658, hsa-miR-652-3p, hsa-miR-34c-5p, hsa-miR-605-5p, hsa-miR-517-5p, hsa-miR-455-3p, hsa-miR-548z, hsa-miR-99b-3p, hsa-miR-548d-3p, hsa-miR-3918, hsa-miR-26b-5p, hsa-miR-522-5p, hsa-miR-4761-5p, hsa-miR-107, hsa-miR-744-5p, hsa-miR-621, hsa-miR-6743-5p, hsa-miR-6512-5p, hsa-miR-518d-5p, hsa-miR-411-3p, hsa-miR-548ac, hsa-miR-3188, hsa-miR-520g-5p,
hsa-miR-423-5p, hsa-miR-193b-3p, hsa-miR-6132, hsa-miR-6721-5p, hsa-miR-16-5p, hsa-miR-4731-3p, hsa-miR-324-3p, hsa-miR-548ah-3p
